Relations of Homo sapiens ZNF26 in curated interaction databases, through Pathway Commons

ZNF26 interacts with KRT40 (IntAct/BioGRID) [PMID 25416956]; KRTAP10-3 (BioGRID) [PMID 25416956]; KRTAP10-7 (IntAct/BioGRID) [PMID 25416956]; MTCL1 (BioGRID) [PMID 33961781]; MTCL2 (BioGRID) [PMID 33961781]; PSMD14 (BioGRID) [PMID 30745168]; SORL1 (BioGRID) [PMID 33961781]; TP53BP2 (IntAct/BioGRID) [PMID 25416956]; TRIM28 (BioGRID) [PMID 33961781]; TRIM39 (IntAct/BioGRID) [PMID 25416956, 31515488]; TRIM41 (IntAct/BioGRID) [PMID 25416956]; ZNF397 (BioGRID) [PMID 33961781].